PMC8208823-mmc2.xlsx-CDX2-dataset-feature CDX2
Homo sapiens, Enrichr library Rummagene transcription factors

Study: PMC8208823
Set type: gene sets mined from supplementary tables of open-access papers
Resource: https://rummagene.com/

Genes (453):
FZD3, FSTL1, PERP, DEK, CADM1, PRSS3P2, CDKN2A, CYSTM1, VIM, PSG6, DLK1, TFF2, HSPD1, VRK1, MTTP, SOCS3, TUBA1B, PSIP1, TMEM106C, CEACAM6, SNURF, DSC2, LAMA3, PHF14, DCDC2,
DLGAP5, LXN, ERLN, PTGES3, CELSR1, HMGN2, SERPINA5, NPR3, ELF3, APLP1, LMNB1, PSRC1, DBI, JAG1, PLAT, TUBB2B, CDKN3, YBX3, SLC4A4, FOSB, CD2AP, HCAR2, ADGRA2, PPARG, TSPAN13,
HEBP1, HOXC4, USH1C, MMP7, CELF2, CXADR, SYT11, PAIP2, MYH10, H2AZ2, ANXA4, NCMAP, SPA17, COL5A1, FOXP1, TUBB, LAMC2, SLC2A1, ETHE1, DCN, MAP1B, PTMA, RPSA2, MGST1, MARCKS,
PBX1, PDGFD, SCGN, RRM1, SCEL, PSG4, AQP3, CSRP2, PBK, S100A11, ONECUT2, MEIS2, LRRC17, VAMP8, ZFHX3, WFDC2, RAN, CAPN2, CENPF, F3, MAL2, SSBP3, ATP6V1F, ID2, MAP2,
GLIPR1, BASP1, ADH1C, MGST2, TPM2, LSR, FOXF1, PSG1, SMC4, SCNN1A, ALCAM, UPK1B, HHEX, FERMT2, GC, TOB1, GALNT7, ONECUT1, TCF4, EPCAM, PXDN, SDCBP2, GAP43, TMEM45B, CDH3,
MUC4, MAD2L1, CKAP4, TSC22D1, APLP2, PTN, RPSA, H3-3A, SNRPD1, DSP, NASP, KRT4, FOS, VSIG2, KLK6, PSG3, PTPRF, SLC2A3, SRGAP3, HMGB2, MIMS2, SOX21, NTRK2, GNG11, PDGFRA,
ARL6IP5, APCDD1, UCHL1, TSPAN8, CENPW, CCNB1, BLVRB, LAPTM4B, BTF3L4, EPS8L3, BPNT2, AMIGO2, HOXB5, GRB10, CCN1, SMIM14, SERPINB1, TDP2, DDX24, HOXB3, PDCD4, TINAGL1, C1R, TMPO, CD59,
CCDC80, ACOT13, TRIM24, NREP, CCDC34, SRSF3, HCAR3, RAD51AP1, TK1, CALU, YBX1, GPRC5A, MUC5AC, PCLAF, RCN1, RHOBTB3, CENPK, ITIH2, FXYD3, LOXL2, PTTG3P, OCIAD2, TFF3, SEMA3A, PDGFRB,
LAMB3, KCTD12, AGR3, PMEPA1, JUP, STMN1, GSN, PTTG1, TYMS, TFDP2, NOVA1, BCAS1, HOXB2, ADH1B, TM4SF4, FN1, DUT, TUBB6, RRM2, COL5A2, MSI1, NTN1, SNRPN, FAP, PIK3AP1,
HMGB1, SKA2, CDKN1A, LGALS1, ZFP36L1, CDH17, HLA-DQB1, LUM, GSTM3, AREG, TUBA1A, SLC44A4, TSPAN1, CELSR2, SPINK1, TMBIM6, KIF20B, NHSL3, SOX2, RBP1, SOX11, COL4A2, TPGS2, ADAMTS1, HPGD,
RANBP1, COX7A2P2, RCN2, H2AZ1, MARCKSL1, ITGA2, PRSS2, SPINT2, HSP90AA1, CKS2, VDAC1, S100A4, SNRPG, COL1A2, CBX5, H2AX, ANXA1, LYZ, DPYSL3, PTGIS, PPL, CCNA2, S100A10, TRAM1, RAD21,
ARL14, SERPINA1, MAP6, ITGB1, RAC1, AGR2, HSBP1, TERF2IP, LGALS4, VIL1, C1S, COX7C, SLC12A2, MFAP4, SPP1, CRABP2, CRYL1, MNDA, HLA-DQB2, CEACAM1, NDFIP1, CLDN10, ANXA2P2, TMEM141, TACSTD2,
HSPE1, CIRBP, PSG9, HNRNPR, TFF1, FTH1, HMGCS2, POSTN, OLFML2A, SLPI, NUSAP1, LGALS3, SNRPF, CSTB, RPA3, EGR1, CNPY2, DMKN, SRP14, PRSS23, KRT19, ADH1A, CHP1, CCNB2, FRAS1,
GPRC5C, ZWINT, TOX3, FABP1, LSM3, LYPD6B, B2M, TPBG, NR2F1, FCGRT, CD9, SLC2A14, AFP, MKI67, CDH1, PGM2L1, COL6A3, NAP1L1, HOXB6, CKB, TAGLN3, EHF, MCL1, PRSS3, COL1A1,
WSB1, ITGB6, MLLT11, HMGN3, AUTS2, MRC2, ITGA3, GOLM1, BARX2, TOP2A, QSOX1, HNRNPA2B1, TPM4, PON2, NID1, ITGA6, PRR13, ATP6V1G1, CKS1B, PRR15L, IGFBP5, TTC3, KIF5C, TGFBI, CALD1,
ATP1A1, CTHRC1, INPP4B, IGFBP7, PCDH18, UBE2C, AOPEP, CHST9, FERMT1, SERPINH1, HOXA3, TUBB4B, CYB5A, CCT2, ATP1B1, CDH11, PAX9, TTYH1, PALLD, MUC1, ZNF503, COL4A1, COL6A1, LSM5, CENPU,
PRSS1, COL12A1, TPX2, KRT7, SPARC, HABP2, MUC16, ANG, PTTG2, PSG8, ZIC1, H3-5, MLPH, TMEM59, TSTD1, BIRC5, NUCKS1, UBE2S, SPINK5, TNFRSF12A, COL3A1, CDKN2B, HSP90AA4P, ODC1, PYHIN1,
IL1A, FBN1, HIF3A, ABRACL, TM4SF1, ANP32E, CFH, PDE5A, MMP2, VCAN, CD44, CEACAM5, FKBP10, NLRP1, THBS1, PPA1, SNRPGP15, CTSE, COX7A2, TSPAN3, PSG7, CLDN18, FOXE1, LBR, ADGRG1,
CEACAM7, ANXA2, ERICH5
